Organism: Xenopus tropicalis
Source: Gene Ontology annotations
Aspect: biological process
Evidence codes: IBA biological aspect of ancestor; IEA electronic annotation

Genes annotated directly (2):
- dgkq (diacylglycerol kinase theta): acts upstream of or within, IEA | involved in, IBA
- dgke (diacylglycerol kinase epsilon): acts upstream of or within, IEA | involved in, IBA

Genes annotated directly: acts upstream of or within, IEA (9):
- dgki (diacylglycerol kinase, iota)
- agk (acylglycerol kinase)
- dgkk (diacylglycerol kinase kappa)
- dgat1 (diacylglycerol O-acyltransferase 1)
- dgka (diacylglycerol kinase alpha)
- dgkb (diacylglycerol kinase beta)
- dgkz (diacylglycerol kinase, zeta)
- dgkh (diacylglycerol kinase, eta)
- dgkd (diacylglycerol kinase delta)

Further genes annotated to more specific terms (226):
mppe1, itpka, pigp, pik3c2a, pip5k1b, pnliprp1, plcb3, dgat2, piga, pla2g15, LOC100216114, LOC394967, plcg1, pikfyve, pi4ka, LOC100488279, impa1, gk5, LOC116406655, inpp5a.2, sec16a, pip5kl1, LOC100486161, plch2, cetp,
lipe, inpp1, oc90, mtmr7, mtmr2, pnlip, pik3ca, pcyt1b, pcyt2, ptdss1, pigf, mogat3, pigy, inpp5f, abhd12b, plce1, pigl, lpin1, pnpla1, plcl1, slc30a5, pgap1, impa2, LOC101732347, plcg2,
daglb, mest, napepld, chka, pnpla7, pnpla4, cept1, synj1, lpl, fig4, LOC100489174, abhd3, plaat4, plaat1, hycc2, mtmr6, pigk, plcb2, LOC100495765, plch1, abhd5, plcb1, abhd8, pigx, pla2g6,
LOC100491113, mogat2, pisd, gk, pemt, vac14, acp6, lpin2, pik3c2b, pi4k2a, agpat1, pip5k1a, plcb4, agpat2, mrpl47, pi4k2b, etnk1, LOC101733311, apob, chkb, inppl1a, pip4k2b, jmjd7-pla2g4b, LOC100496658, cds1,
pip4k2c, plcl2, cecr5, mogat2.2, pld2, pla2g2e, ttc7b, pla2g4d, abhd2, dagla, LOC101734627, plaat3, inppl1b, pgs1, pip5k1c, pla2g4f, synj2, abhd16a, tmem150a, pigq, gdpd3, pla2g1bl, ip6k2, pip4p2, LOC101734556,
smpd4, pigu, LOC100145789, pigw, uvrag, lclat1, gpam, LOC116407702, pten, ip6k1, ttc7a, mtmr9, tafazzin, LOC101731958, tamm41, crls1, lpcat3, lipc, pik3c3, pla2g4a, pigs, pgp, hycc1, pigg, pik3cg,
pgap3, lpgat1, arv1, pigm, chpt1, LOC101735025, pigh, awat1, itpkb, abhd12, abhd4, pnliprp2, pnpla2, gpat2, pisdl, lipi, inpp5a, ocrl, pik3c2g, pla2g1b, enpp2, mtmr4, pld1, mtmr3, gnpat,
mtmr1, mogat1, mboat2, agpat5, LOC116409534, sacm1l, mboat7, pigv, inpp5d, LOC100488276, lipg, cdipt, ptdss2, pla2g10, cds2, LOC116406863, inpp5j, hdhd5, pigz, pmt, LOC100486017, pigo, pnpla3, mtm1, inpp5b,
bpnt1, gdpd1, selenoi, pgap4, LOC100487482, pigc, pik3cb, XB5960519, pgap2, pip4k2a, lpin3, pnliprp3, abhd6, inpp5e, pip4p1, dgat2l6, bpnt2, itpkc, pign, pcyt1a, pi4kb, inpp5k, dpm1, pigb, pla2g2d,
gpcpd1

GO term: glycerolipid metabolic process
The chemical reactions and pathways involving glycerolipids, any lipid with a glycerol backbone. Diacylglycerol and phosphatidate are key lipid intermediates of glycerolipid biosynthesis.
Identifier: GO:0046486
Synonyms: glycerolipid metabolism
Parent terms: is a lipid metabolic process
Child terms with annotated genes: acylglycerol metabolic process (50); glycerophospholipid metabolic process (198); glycerolipid biosynthetic process (122); glycerolipid catabolic process (35)
